# 4-trimethylammoniobutyraldehyde dehydrogenase (NAD+) activity

Organism: Xenopus laevis
Source: Gene Ontology annotations
Aspect: molecular function
Evidence codes: IEA electronic annotation

Catalysis of the reaction: 4-(trimethylamino)butanal + NAD+ + H2O = 4-(trimethylamino)butanoate + NADH + 2 H+.

Genes annotated directly (1):
- aldh9a1.S (aldehyde dehydrogenase 9 family member A1 S homeolog): enables, IEA

Identifier: GO:0047105
Parent terms: is a aldehyde dehydrogenase (NAD+) activity
